# ZWILCH

Organism: Homo sapiens
Source: miEAA, miRTarBase mature

microRNAs (26):
- hsa-miR-1251-3p
- hsa-miR-1304-5p
- hsa-miR-141-5p
- hsa-miR-202-5p
- hsa-miR-204-5p
- hsa-miR-211-5p
- hsa-miR-3123
- hsa-miR-3124-3p
- hsa-miR-337-3p
- hsa-miR-3685
- hsa-miR-384
- hsa-miR-3927-5p
- hsa-miR-4287
- hsa-miR-4685-3p
- hsa-miR-4691-5p
- hsa-miR-4719
- hsa-miR-544a
- hsa-miR-6071
- hsa-miR-627-3p
- hsa-miR-6738-3p
- hsa-miR-6749-3p
- hsa-miR-6792-3p
- hsa-miR-6814-5p
- hsa-miR-6828-3p
- hsa-miR-6832-3p
- hsa-miR-8083
